Organism: Homo sapiens
Source: Enrichr library ARCHS4 Kinases Coexp
Set type: genes whose expression correlates most with the named gene across public RNA-seq samples
Resource: http://amp.pharm.mssm.edu/archs4

Genes (299):
ACTL6B, CIAPIN1, TOMM22, TUBG1, SLC25A1, ASPHD1, RP11-553D4.2, BSCL2, ZCCHC12, GPI, ENTPD6, ENO2, VPS25, DTD1, CCDC107, GET3, RFPL1, ATP6V0B, MPV17L2, MDH2, SNCG, GABRG2, SOD1, GCHFR, SLC45A1,
COPE, ATAT1, KLHDC3, RPL35AP35, ARF5, ADRA1B, PSMB7, LRFN5, NDUFC2, CYC1, ECE2, SULT4A1, ATP6V0A1, EXOSC4, MRPL41, PIN1, CPLX1, TMEM130, DSTN, TUBB2A, COX6A1, GHITM, RTL8A, WDR18, CEND1,
CSNK2B, LSM4, PRDX1, CTPS1, ENOX2, REEP2, FKBP1A, GGH, MYG1, CHLSN, NHP2, ATP5F1B, VSNL1, PUF60, MRPL38, MRPS12, PRDX2, KATNB1, PPP2CA, PSMA1, JPT1, CD320, ACTR1A, CHCHD2, RTN3,
PRMT1, ARF1, MRPL12, AP1S1, MRPL4, RHEB, EEF1B2P7, LYPLA2, RTL8C, GPS1, PCMT1, PCNAP3, ATP6V1H, VSTM5, COX8A, MEA1, OLFM1, POLD2, TACO1, COPS6, FIBP, PAFAH1B3, SLC25A11, DYNLL1, TMEM14A,
PPIA, PARK7, ACADM, LAGE3, SERPINI1, UQCRC1, MRPL21, PSMC3, HSD17B10, ATP6AP1, B3GAT3, CTU2, NDUFS8, PRKAR1B, TCHP, POLR2I, MTCH2, WASF1, ALG3, RP11-382D8.3, FEZ1, MLLT11, SYT1, DYNC2I2, ARPC1A,
DPM2, PRELID1, APBB1, CHCHD6, TUBB, SYNGR3, HPCAL4, PHB1, BMERB1, UBL7, PNMA1, PSMB2, NGRN, YIF1B, MLF2, CREB3, NRSN2, NDUFAB1, YIF1A, PLPPR2, POLR2E, BCAP31, TSPAN7, C1QBP, CPNE6,
G6PC3, EIF4EBP1, IDH3B, ERI3, MAPRE2, EIF3I, PHF24, CRMP1, EIF6, ATP5MC1, TOMM20P1, YWHAQ, JOSD2, FARSA, NSFL1C, GDAP1, FEV, TARBP2, AP2S1, GPX4, TIMM13, RTN1, NME1, NME2, KRT8P7,
WDR46, ALDOA, MDH1, TBCB, FTSJ1, ATP6V0E2, PSMD8, S100A13, TUBB3, TMEM59L, UCHL1, PODXL2, USP5, CCT7, RHBDD2, ADRM1, MAGED1, COPS8, SFXN4, NDRG4, BEX4, MAPRE3, NDUFB11, NT5C3B, STX1A,
TIMM23, ECHS1, EBNA1BP2, BAD, RAB3A, PPME1, KIFAP3, HSPBP1, RELL2, ABHD8, PSMG1, PSMA7, SMIM29, NAXE, SGTA, NDUFA8, RP11-548K12.4, PSMD13, SRM, METTL26, TWF2, MRPS24, BLCAP, MRPS26, PNMA6A,
CALB1, SPCS2, PEBP1, VDAC2, TPI1, PSMB5, POP7, ACOT7, CLPP, CLTA, SNRPB, TECR, CKS1BP7, SNRNP25, TSG101, NDUFV1, STOML2, REEP1, PPP2R1A, STRA13, UBL4A, RPP25, TUBB4AP1, SEC13, GET1,
MRFAP1, PDXP, GAPDH, DGCR6L, SKP1, NUDC, DYNLRB1, CCDC124, NUDCD3, SSNA1, AURKAIP1, BABAM1, CFL1, NABP2, MRPL2, FAIM2, STXBP1, AP2M1, NCDN, ARHGDIG, GPR179, C17orf100, KLC1, MRPL28, GCAT,
GOT2, TOMM20P4, ATP6V1F, PLD3, MICOS13, ADISSP, NDUFS3, BEX3, MRPS34, APBA1, BCKDK, GABARAPL2, USP11, RAB2A, ATL1, FDX2, TMEM238, SLC25A22, SCAMP3, PGAM1, ARL2, B4GALNT1, GDI1, B4GAT1

Gene set: CDK5 human kinase ARCHS4 coexpression
